PRMT1 (protein arginine methyltransferase 1) (part 1 of 3)
Homo sapiens, TFLink, small- and large-scale evidence

Targets (10543):
MYBBP1A, MRPL16, SNX12, COPB1, TOMM34, CHMP6, ZNF561, TNPO2, SNRPC, SNF8, SOX2, ZNF19, SLC35E4, DNAJA2, DHX30, CYTH1, ALDH3B1, SERTAD1, PTPN6, CDK16, MON2, CHST11, RPL37A, CDK10, DPF2,
CXCL2, GRIA1, B3GLCT, PLCXD2, TPGS1, ZNF587, TSEN54, ENKD1, THBD, PCF11, NUP107, INTS15, FAM53C, EFCAB8, KCTD18, CXCR1, PRRT2, ATP9B, CLCF1, MOSMO, ARL6IP5, NDST2, DIAPH1, PFN2, NNMT,
ABHD12, FITM2, CDKL4, ALDH18A1, TJP2, SLC20A2, PRR7, CDH1, FAM204A, ATP13A1, TIMCC, SYNE1, PGAP1, RTKN2, RNF225, LRRN4CL, ITGA5, VPS45, PDLIM2, HSD17B14, MAGOH, UBE2M, TRMT1L, ABCA10, ZNF878,
MZT2B, GSTK1, PTDSS1, C22orf46P, MIOS, MTBP, TUBGCP2, ZNHIT2, GPR137B, GATA3, SNRPD1, MYNN, ZFTRAF1, CREG1, SLC41A3, VPS26C, ZNF416, TOX4, DNM3, TMEM69, MDK, TADA3, RHOC, GATAD2B, SLC44A1,
SPICE1, ABCA7, ATE1, DR1, CEBPB, HMMR, PIM3, SLCO3A1, RRP1B, BIRC2, UBE2D2, CST9, TXNIP, FNIP2, SUMF1, CFAP36, UBE2Z, CAP1, NRXN2, SCYL3, EHBP1, FAM227A, CLUL1, MZT2A, TANGO6,
PIGK, DBI, PPP1R13L, COPS9, HAUS6, CIAO3, HCFC1, SLC2A6, TRAF7, GTPBP3, H2AC25, PSMG4, FOXD1, SS18L2, TMED5, MTG2, TXNDC5, SRP19, SCPEP1, AP3S1, MORC3, RAI1, ZNF609, HOOK1, TMEM52,
ZNF57, NFKBID, SUMO1, DMGDH, ARPC2, ERH, NUP210L, YDJC, C2CD2, HERC3, OLA1, CC2D1A, LDAH, SDK1, H2AX, RPS10, AP4M1, YRDC, MRPL18, DHRS9, CCDC171, FAM219B, NSUN5, FBXL13, KMT2D,
TAF15, SPATA32, FBXO22, MNT, ZCCHC24, SLC3A2, PTCD2, RPLP2, CTDSP1, CYP2R1, PPP4R1, ADD1, HSD3B7, NTMT1, GET3, NUDT14, APBB2, SEC63, TMC6, TMEM219, TKFC, PTPRA, GRIPAP1, XDH, FBH1,
GEMIN7, TMEM17, CDC7, ATIC, POLR3F, PDLIM1, RAB3IP, NEDD8, PSMC6, MRPS17, SLC50A1, FAAP20, CRYBG1, RAC2, ISM1, PCDH7, IRX2, NFIX, AKAP8L, ZNF85, FUT3, COL4A6, KLK15, DLG2, FGFBP2,
ZNF554, TMEM8B, USP43, UBB, ZCCHC10, FBXO16, DYM, REST, UBE2D4, ARRB2, ECT2, NKTR, IBA57, CDC45, STX18, TRIM39, ARPC5L, CAPN1, TSC22D1, RAB13, GPX2, DAZAP2, SEPTIN11, TMX3, PABIR1,
C16orf46, SKIDA1, AMN1, EIF2AK2, ESYT2, CUEDC1, PURB, DHX58, KDM4C, KIF11, CCAR1, MISP, TEN1, UBXN8, SNRNP200, NSFL1C, CXCL16, ZFAND2B, GDPD5, VPS39, PHF21A, MAP3K3, SLC52A3, UPP2, FAM149B1,
ADCK5, SHANK2, TRIM23, AASS, ULK3, CIAO2A, CPS1, CKS2, IL34, ZNF652, SOD1, PDIA6, RPA2, POM121L2, KRTAP4-2, TENM3, RPL38, GPATCH2L, NUDT21, ABI3BP, FSTL4, UBAP2, RBMXL1, ZNF24, ZC3H4,
EVI5, CERK, FAT3, RNF114, PSMD6, UBE2S, TSKU, ACP3, SRGAP1, MAP7D1, C11orf52, TM2D2, TRBV30, MED1, IQSEC2, PPTC7, GLOD4, DIXDC1, FER1L5, NDUFB3, MED4, ZBTB48, SRM, CDCA8, IL4I1,
SLC25A28, PLCB4, ACER2, TMEM177, RAB2B, PTTG1, LACTB, PNPLA8, ZMIZ1, FBXO39, RBM45, COXFA4, AQP9, ZSCAN31, IFT20, ZNG1E, NBPF1, SNX1, SERPINF1, RRM2B, CTDNEP1, MEMO1, SMPD3, TLCD2, ATP5MG,
NDUFAF1, SLC25A22, TNKS, DENND5A, FST, NCLN, ADD3, NUBPL, DAB2IP, COX6A1, RPS19BP1, UBXN11, EXOSC4, UGT1A6, HOXA3, BACE2, XRN2, HPS4, HRAS, PKP2, MED29, C3orf62, VTA1, VPS9D1, FAM25A,
FRYL, NEGR1, SPHK2, FOXO6, TMEM14B, DAGLB, PIK3R2, WDR37, LRRC46, DYNLT4, RCE1, SAMD4B, CLDN6, DNER, CA9, NADSYN1, ANK2, RFXANK, GOLGB1, PTPA, ZNF181, CLIP2, DAP, CA14, FBLL1,
PTBP3, MYEF2, KLHL9, C1orf174, KIF3C, RAB32, AMOTL2, PITPNM1, ZFYVE16, GALNT11, MPHOSPH10, HNRNPA1, CEP95, SLC27A3, LIPE, TTC24, USP15, PSMD2, ZNF551, URGCP, CMTR1, FASTK, SBF1, DBR1, SHQ1,
NREP, MTMR14, MRPS2, MTURN, NSD2, ARL17A, PAPSS1, AURKAIP1, CHID1, HIVEP1, TSSK2, VLDLR, FOXRED1, ISG15, CERS6, ENTR1, TMEM234, PAQR5, HOMER1, PRPF3, TMEM175, POLR3E, PIGH, PSAT1, LAMP1,
BOD1L1, ARHGEF11, ATF1, TGFBR3, C1QTNF6, TRAPPC8, GPR37, PITPNC1, METRNL, EARS2, EIF1B, SLC35E2B, HCAR2, TSLIG2, SNX29, RIOK1, SPATC1L, UFM1, CDCA7L, PPP1R13B, SCP2, SALL4, PAAF1, CILK1, OGFOD2,
CCDC78, ZFAND4, ADAT3, CLNK, DNAJC14, PSMG1, MYPN, SKI, BCCIP, LSM14A, HSPB2, PTDSS2, NDUFS7, POLR2J2, AP5S1, RNF167, MALRD1, PDPK1, MEF2D, MLYCD, MYL6B, TNF, PRKAR2B, LAMA4, CPD,
RNF220, DAZAP1, F13A1, AVPI1, MELTF, HAUS5, EIF4E3, TXNL4A, ALG13, CDCA2, PKIA, WDR20, ATXN7, CYB561A3, TCF19, ANXA5, COX20, DMBX1, GPBP1L1, GYS1, TMEM141, DIMT1, TMEM265, MAK16, LSM10,
SPTY2D1, SLC61A1, PFKFB3, CCDC183, EIF4A2, IQGAP2, SYNJ2, GM2A, GKN1, RPA1, NCOR2, SMIM36, FNIP1, TRAV40, TOMM22, MTHFD1, CRPPA, TESK2, CDC73, PUM2, NIP7, SNTB2, LSR, TNPO3, ZNF28,
PGBD4, ZC3HAV1, XKR8, ATF7, UACA, ATP5F1E, MAPRE2, RPP40, DENND6B, DNAH2, SAMD14, NCBP2AS2, ESM1, HSCB, B4GALT3, SEPTIN5, SCG5, SQOR, MCM7, CCDC6, THRAP3, TXNDC11, H2BC5, OR9G1, ABCD3,
PELP1, ZDHHC7, MTHFSD, CHD9, CKMT2, UBC, TMEM165, FOXP1, MOB3B, ARL6IP4, EP400P1, THEM4, SYCP2L, MINK1, NME6, KCNRG, SPECC1, ARSA, NKAPD1, RARA, ERF, CNNM2, SLC43A2, GRWD1, SULT6B1,
LMNB1, HYKK, LSP1, TSHR, SMARCD2, PCSK9, WDR53, SLC25A32, SNX5, GABBR1, DHRS4, PIGT, ZRANB3, USP39, UBN2, C15orf61, PDCD10, B3GALT4, ZMYM4, PRKCH, MTX3, AQR, YY1, PRR15, ANGPT1,
AJUBA, SLC5A6, GABBR2, TEX15, SERPINB7, USP30, VPS53, P3H4, CCDC88B, PHPT1, ITPRIP, TRAPPC9, CTH, CIP2A, ARV1, TOMM5, FAM81A, TENT2, SDHAF3, LTBP3, STUB1, WDFY3, DYNC2I2, MEA1, DENND1B,
ANKHD1, EPS8L1, HLCS, NLGN2, SUPT7L, ASIC3, FRA10AC1, VPS26A, MAP4K1, EIF2AK4, PBX1, CDC50A, ZHX2, MECR, SCRT1, MAPK8IP3, DGKI, NT5DC3, MSMO1, ARAP1, IDH3A, PKM, ZFPL1, SHPK, BTG3,
FUZ, HSPA4L, SUB1, NUCB2, MKLN1, PLIN3, ACOX1, P2RX7, GAS2, LGR6, AHCTF1, DNAJC17, SARNP, CORO1B, WAC, ACTR1B, MRPL2, TGIF2, RALA, RNF38, ALKBH6, MFSD12, TMEM53, ATG4D, ARHGEF39,
ATP7B, TMEM179B, TMX2, NT5E, DERL1, MT-ND6, USP22, LST1, ZNF44, HYAL3, POLR1C, C2, ADAT2, HILPDA, PSMB1, SIKE1, PEX11A, ZNRF3, XPR1, SLC25A42, C19orf33, PCIF1, CATIP, NAGLU, CLBA1,
SEMA4C, COMMD6, SLC43A3, RPL13A, KATNIP, DCP2, PSCA, YIF1B, CSK, RAP1A, TENT5B, SYNGR4, ESR2, TRUB2, BCL6B, WDR70, HSPA12A, RRAS2, PXMP4, SEC24C, C9orf78, ATP5F1B, WDPCP, PXK, FBXO33,
QRICH1, MYO5A, ZNF311, FAM178B, SMARCD1, BTG2, LGR4, CHLSN, PPP6C, METTL5, ASXL1, IDUA, GPR39, INIP, RTTN, MNAT1, AGAP1, RNF141, DRAM1, DYRK1A, PRCP, SCN4A, INTS4, SERP1, TICAM2,
TNFRSF8, CD59, KLF10, RAI14, MCRIP2, ARHGEF1, CISD3, PRPF4, CALHM5, EME2, COL9A2, ZNF75A, NDUFA9, NFKBIE, UPK3B, KDM6B, PRMT7, ZNF33A, PPIL2, SRSF4, IL10RB, GRHL1, HCFC2, DEF8, THOP1,
IWS1, UBASH3B, CCT6A, GGA2, BCL9L, NINL, ULBP2, NDRG3, PDSS2, DPM2, S100A1, SCG2, MCRIP1, THEMIS2, GOLT1A, ZNF585B, POLR3K, GPAT4, MIF, M1AP, GJA5, CALD1, ACCS, ATP10D, GORASP2,
CACNA2D4, LAS1L, FBXO45, UBR3, TBCD, DDX41, TLN1, SWT1, SYNE4, TMEM39A, LCLAT1, CDK5R1, CASC3, NOS1AP, INSR, HPSE, VPS8, NAT9, ALKBH7, GEMIN2, CPNE7, MTREX, TEAD3, LRRC58, CDYL,
PNPLA7, CTBP2, PPA2, UQCRC2, RECQL4, ITGA3, CUL5, MSH6, ZNF155, ZNF843, ABRAXAS2, NOG, GRPEL1, TBC1D8, IL17D, MT-ND1, SIRT6, MPG, AKAP13, TPK1, TRBV14, CCDC174, TACC1, NGDN, SEL1L,
ANAPC11, WDR48, FZR1, RSBN1, ITGB3BP, SYCE2, CEP295, SH3GL1, MFN2, STAU1, NPAT, IDH3B, FSIP1, PIERCE2, SLC4A2, DMTF1, NADK2, RTN2, MVB12A, ZNF425, ZNF606, NUP93, CIC, DAPK3, STX5,
KLHL22, MICALL1, DYSF, PELI1, PALM2AKAP2, INTS11, TMTC4, ZNF626, CAND1, ERV3-1, LYPLA1, ANKRD28, PRDX2, LCMT2, UBE2V2, ZNF708, USP35, KIF9, ERP29, RNF40, NUP54, COPS7B, PSENEN, SLC75A1, THBS3,
TCTA, HK1, SNAPIN, CDC6, DYNLT3, ASTL, AGRN, TSSK3, TXNDC15, PRPF40A, TMPPE, CTU2, ZNF20, PRPF6, CA13, TWNK, GUSB, PRR5L, MRPS15, PIGM, VPS18, PDS5B, TMEM102, MYOF, STX4,
FOXA1, DYNC2LI1, BBS4, SEC24A, GLUD1, ZFP30, MYO3B, FJX1, LATS2, LAMP3, TRIB1, DHRS1, PNPT1, APOO, DNAL4, BRMS1, NICOL1, LUC7L2, LOC400499, TXLNA, UTP3, JMJD8, COQ5, SOWAHB, COG1,
B9D1, NAGA, ENAH, MFAP3, MRPL38, HDGFL3, SLC47A2, NAT14, LRRC8A, ATG3, POLA1, HES1, KLF16, PRAF2, APEH, SAA1, PCNX3, RBM14, MEIS1, ZNF540, BSN, R3HCC1, FBXL5, RAB35, QARS1,
EGLN2, ST7L, ORAI1, SECISBP2L, SLC25A27, ECE2, RAB11FIP4, FASN, DYNC2H1, CALHM3, WDR41, ZNF14, TMSB4X, IKZF4, HIBCH, TP53TG5, UBR7, ZNF695, HNRNPUL1, PPIL6, APCDD1L, KDM1A, MAT2A, INO80B-WBP1, MICOS10,
CLEC2B, HOXC11, RAC3, ATP5F1C, DRAM2, EMSY, BCS1L, SRSF5, CCDC15, ANKRA2, TXNDC16, NEBL, ANXA4, SQSTM1, AP3M2, KMT5A, ERG, ZDHHC18, MAP1A, CBX6, IRGQ, KLHL8, AMZ2, NCEH1, WBP11,
UBA6, ITPR1, SLBP, PPP4R3B, MRTFB, MUL1, ZNF614, ALPK2, SAP30, RAD51AP1, C9orf72, UROS, EPHB1, APBA3, FOXL1, ARGLU1, NSMCE2, WASHC4, EFHD1, NELFE, THUMPD3, SPRED1, COL4A3, CABYR, SZT2,
MAFB, PITHD1, EFNA4, VGLL3, PDS5A, IDI1, B3GNT3, CARM1, LRP1, FADS1, CHTF18, COX15, CYBA, SLC5A2, WDR83, CCNY, BIRC5, TMEM95, C15orf40, ADAMTS17, SPATA2, MRPS31, DUSP16, CITED1, GNB4,
SYNGR3, FMNL3, SUV39H2, TRIP11, LRRN3, CRIPT, CREBL2, FOXM1, TENT5A, ENKUR, CTCF, ULBP3, OTUD7A, ASDURF, PCDH9, HP1BP3, PFDN5, USP34, EZH2, TBCCD1, WDR75, KRTDAP, CCN2, SBNO2, EIF1AD,
RIF1, SON, DEPDC4, MRPL58, CCDC28A, ZNF321P, ATP7A, GAB2, ABCF2, FTH1, SCAF4, DHX34, PTPN23, DHRS2, TLE3, KSR1, SEC14L1, NIPAL1, WDR90, CBR1, ARID5A, GGA1, RAB2A, PHTF1, BSDC1,
MARVELD3, OR2L5, RGS12, PAFAH1B2, NUP35, UGT2B15, SS18, METTL17, TOP1MT, COMMD9, ALDH3A2, SAMTOR, DHDDS, STIL, NRK, GSTCD, RPS20, PPP1R3B, GPATCH3, XYLT1, ELK4, PTPN13, ME1, GSAP, MDH1,
SDR39U1, AGTPBP1, S100A8, SHC1, ZNF277, FYRD1, SPAG4, POMZP3, ANKAR, MYSM1, STX6, CAPN10, RPL3, TM4SF19, DQX1, GADD45A, HRH1, RBSN, C10orf143, TRAF6, VPS51, EFCAB14, ISG20, RHBDD3, GNAO1,
RPS27A, EPRS1, COL12A1, ABRAXAS1, RSPH3, SLC60A2, DNAJC9, ZNF428, MOAP1, ZNF256, ZNF136, ABCA1, MRRF, FAM222B, NUF2, MED12L, SULT1B1, CHEK1, EIF4E2, BCL11B, THBS1, EMC2, NOSIP, CRELD1, MT1E,
OLFM1, CHKB, FKBP10, PPP1R21, AOPEP, MAN2C1, ATP8A1, LTBP2, PIK3R1, TBX1, CDC42BPG, MUS81, HNRNPH1, CALHM4, LMBRD2, EPM2A, NLN, PPIL4, NACA, HYLS1, SLC24A1, SH3BP2, MME, ZNF398, HEBP1,
YBEY, GLI2, FAM156A, ST20, AKNA, RBBP8, WDR24, CAPNS1, DNAJC6, COG8, BBS2, LRRC24, DNAJB6, MUC22, INTS10, TECPR1, DFFA, HASPIN, HLA-F, SLC39A2, TBC1D4, KIAA1143, LTN1, FRY, CUL2,
MST1R, C19orf48P, NCBP2L, GMFB, EVA1B, RSPH14, UBAP2L, DLAT, CRYL1, PSMD8, NEK5, KPNA3, AGBL5, ADORA2B, MAPKBP1, NACAD, TIGD5, GALC, IRX4, EMC8, ARL6, SLC25A38, SSR3, DYNLT2, ZNF589,
GMDS, TRAJ7, UNC45A, IGLV6-57, PCSK7, STAT3, RGS22, MIB1, OGDH, EXOSC9, SNU13, GTPBP8, SGO1, WDR89, ZGPAT, PTGES3, PDCD6, PRKAB2, AHSA1, IARS1, STK17A, PRICKLE2, ASPHD1, MEGF9, TMEM9,
CNN3, PSTPIP2, UBE2H, PRDM11, COA4, OVOL1, AK2, DPY19L4, PFKFB4, STX16-NPEPL1, HINFP, AKAP1, PJVK, CCDC8, LONRF1, UPF1, PAMR1, LRPPRC, RNF115, CDKN2D, ADISSP, IGDCC4, METTL13, CSKMT, ENTPD7,
KRTCAP3, ITLN2, C1R, SLC25A12, EEF1AKMT3, JSRP1, MYH10, ELK1, FOXJ1, PAK1, MAMSTR, PDLIM7, NCBP2, SRRD, NADK, MYL6, AXDND1, PSMD4, AZIN1, RUFY2, NRP2, SHROOM3, COMMD1, CHRNA7, GPR19,
RCC1L, ETV3, PDCD1LG2, PARP12, SEPSECS, HINT3, NR2E3, PAXX, WDR13, ADAR, PTRH1, ACAD10, BCAP29, LIPA, OAZ2, CDC37L1, THUMPD1, CEP126, HMCES, ZNF438, GLYCTK, TRMT61B, MRPL19, PLA2G6, RAB5C,
ZNF627, PIGL, PDE4DIP, RGS5, TRIM15, GUF1, DNMT1, ZNF721, ZNF461, PTPN14, NCF4, ARFIP1, GAMT, RAD1, WDR87, NFYC, FNBP1, TTLL9, ANKRD16, LPCAT2, TMEM126B, TOR1B, TMEM129, RPL14, CASP3,
IFNGR1, ETF1, CREB3L2, PPP1R12B, OTUD6B, FBXL2, TMEM40, FAM8A1, MREG, ALG6, GPR83, AFP, PRMT2IP, CCNO, OSGEP, AFMID, ZBED3, PICK1, WDR17, ODR4, ZNF211, FKBP2, TRIM37, S100PBP, CEP85,
VPS33B, LIN7B, ATP2A2, QTRT1, RNF212, PCDHGA11, RAB29, CASP9, DCAF8, NR2C2AP, RELB, MAP3K2, DNAJC25, BCL2L11, ZNF547, LRCH3, RHEB, TBX18, GDA, GFOD1, C2orf92, STK3, BARX2, KLHL26, DKK2,
CEP135, TATDN3, C1S, UBE2C, CCNK, SMAP2, FAM187A, ZIK1, TTLL11, TRABD, SUV39H1, ZNF596, SRR, SLC25A36, VOPP1, P3H1, CNPY2, PSMA5, NMI, G6PD, TICAM1, LIAS, KDELR2, XRCC5, CRIM1,
KXD1, VCF2, RIGI, SYT17, EIF4G2, PUM1, CCT8, PICALM, MDH1B, LGALS1, INCA1, ZNF285, MEX3C, UBE2F, ACTR10, PCBP2, SELENOW, PLSCR1, KLK11, PNPLA2, SND1, ATXN1L, RILP, FGD6, H2AZ1,
PLEKHG5, RPL10A, FGGY, ATOSA, SLC35C1, PSMD9, PRIM2, HELZ, HBEGF, BICD2, SRRM3, SUPT3H, LZTFL1, IL11, SLC33A1, RPL26L1, DHTKD1, GRK4, SMC1A, WIPI1, PROSER1, CFAP119, TLCD1, CHAMP1, KAZN,
FAM133B, RNF103, PHLPP1, RAD52, SPINT2, TNK2, ABHD16A, ZNF524, TCF3, TRPV2, FLT3LG, USP37, GLUL, TMEM186, ZNF221, GHITM, ATP6AP1L, P2RY6, HAUS2, NT5C3A, RAB11FIP2, CSNK2B, HPS1, MATN1, TPD52L2,
MARS1, ZNF226, ATP6V1E1, GTF3C3, ENTREP3, RNF128, AHCY, CHCHD2, DCK, AANAT, TNIK, DGKA, RPGRIP1L, DESI2, PLAG1, OSTM1, NFS1, ITCH, INAVA, RBM18, SUOX, NINJ2, GNB1L, ARHGEF10L, SLC38A5,
TLK2, UXT, LRRFIP1, SETMAR, ZNF333, TPRKB, OSBPL5, GALK1, SPRY4, STX10, PIK3C2G, KPTN, TRPS1, PRRC2C, CLN3, CLK3, OTUD3, UCN2, IFIT1, SKA2, SIX4, LDAF1, PAFAH1B1, LCOR, DBNDD2,
IMMP1L, GDE1, SLC26A7, NPM1, ELF2, SYAP1, G6PC3, CHST12, IRF7, KIF22, WBP4, TNRC6A, CDK1, LYRM2, RAB7A, EPN3, SENP1, FAHD2B, FGF9, SH2D3A, MTMR11, ADK, TMEM94, DAP3, CREB3,
ZNF518A, PSMD1, NLRP1, LOC645967, SYMPK, ARL14EP, ANKRD46, PLB1, GNB2, CHD4, RUVBL2, MAN1B1, ZNF582, ICE2, ANTKMT, GCHFR, RHOT2, DDX24, M6PR, IFT27, HMGCR, PIPOX, SMARCA2, INTS12, GPR87,
MAP3K11, PES1, ZFPM1, BSG, STX7, C4orf33, ADAMTS6, RANBP3, HSD17B6, ELAVL2, MYO10, TMEM51, ALAD, SNX33, MEN1, CTSA, MITD1, B9D2, SCAMP5, HSPB2-C11orf52, BABAM1, BTN2A1, ANO7, IFT38, FLCN,
MAL2, JADE1, DNAJC8, PPP1R18, STK4, STYX, SH3BP5, MRPL12, ZSCAN2, SLC25A23, COL16A1, CCDC121, CLDN2, DELE1, YTHDF3, NUDC, CHMP3, XRCC2, HMGCL, MED19, MAB21L4, GTF2H2C, ANXA2, ZNF747, MAD2L1,
PYROXD2, C1orf52, SRSF10, USP42, H2BC3, FRAT2, DCUN1D3, DTNBP1, VPS72, GALK2, SNAPC5, PHB1, C8orf76, NLK, METTL3, TAOK2, CFB, FKBP11, KRT6A, CWC15, AXIN1, HOOK3, PRPF18, INTS3, GPER1,
ZNF546, ELOVL3, SULT1E1, LRRC59, POLR2J, UFSP2, RELN, C1orf105, CCDC43, HCN3, GALNT7, KCNIP3, COQ8A, COL17A1, ZNF670-ZNF695, SRCIN1, NEK1, RABL6, CHMP4A, PPP6R3, PPP1R42, MGST3, ROMO1, CWC22, MAP1B,
STON1, GPANK1, PCDH1, DRC12, CA11, PMCH, KTI12, NUDCD1, ABR, GOLPH3L, ASAH1, GLYR1, LSM8, WDR36, RFC1, SHLD1, FBXL12, RRAGA, UBE3A, GABARAPL2, CMC2, BLOC1S3, AP3M1, RAB11FIP5, ALG14,
CCAR2, NBAS, STARD9, PJA2, NUP98, ZNF83, MGLL, ITPRID2, KBTBD2, NOPCHAP1, SAR1A, SCARB1, ZFYVE19, MACF1, SRGAP3, ACYP2, POC1B, DTYMK, CEP70, APBA2, ZNF264, NANP, DUS2, WASHC3, HYAL2,
EPG5, ZFAT, SRD5A3, LRRN4, HYCC1, NMBR, TNC, GRIP2, PGAM5, XTBD1, NDUFAF4, PATZ1, C1orf167, CCNI, NAPA, PBRM1, BBLN, EMC9, KAT6B, RNF4, GFM1, RRP12, MFAP3L, NARS2, MRPL1,
KCTD2, CLPP, C2orf68, CLMP, NKAIN4, CSF3R, DSC3, PTAR1, NLE1, RBM5, ZC3H7A, FAM13C, ZNF619, SPSB2, BFAR, GIPC1, UBE2I, ZSCAN30, SLC27A5, HJURP, COG3, PPP2R3B, EHMT2, IL18R1, ATAD2B,
TMEM131L, H2BC18, MRNIP, PHYHD1, ONECUT1, ACVR1, KIF20B, CKLF-CMTM1, CDKN2C, GATB, ZNF888, ANKRD23, NR4A3, RPS23, C9orf43, TRMT13, CGB2, UBA52, CIMAP1C, SSU72, PPP1R7, HOXA6, ZC3H12A, PHF8, AP1S2,
PNRC2, SPRYD4, FBXW9, SIPA1, ABCC4, EPB41L4A, CDK4, SNRNP70, H2BC17, ZNF530, ALKBH1, UMAD1, ZSWIM9, CWH43, PDE7B, REL, HEXB, DCTN3, NR2F6, PLEKHA4, C11orf91, SEC11C, PPAT, RPN2, PTRH2,
KIAA0586, FAM151B, SLC38A7, TIMM44, ATG13, QDPR, ATG16L1, ORC2, MTPN, FBXO25, SLC8A3, GPX1, ARHGAP24, NIPSNAP1, CTPS1, SH2D3C, MAP2, FAM193B, ANLN, AMER1, PRKRIP1, OSBPL7, ALDH1L2, CNOT8, TFIP11,
BORCS7, APEX2, SLC27A1, SEC23B, TTC31, JUND, UBXN1, PYROXD1, CENPK, IAH1, DGKH, CCDC25, RIMOC1, PCYT1A, SLC25A20, AQP10, FZD7, MTG1, ZNF548, ZER1, ABCA2, ADGRF2P, ACSL3, RFC2, AP2S1,
BORCS5, DUSP3, UHMK1, NXPH3, MRPL47, RTN4RL1, ZDHHC4, C6orf52, WRN, PARVB, FKBP5, ZNF417, YIPF2, ZBED2, MGP, VPS52, AAK1, BAG1, COPG1, SLC7A6OS, SELENOM, COL11A1, MCMBP, CYP4V2, IRAG1,
RPS6KC1, CACTIN, TAF11, PHAX, RPS6KB2, ETV4, MMP1, ELOVL1, LANCL2, FAU, CSNK2A2, CNTN2, PIK3R3, UBXN6, INTS1, ZCRB1, NEDD9, SMIM15, GPALPP1, IMP4, NOD2, BTBD8, OSBP2, MAPK6, L3MBTL1,
GBP6, C8G, LRP2BP, CFAP69, NAF1, GPATCH8, UEVLD, MSH3, HMOX2, UBR4, TMX1, CCND2, UBE2F-SCLY, ZNF860, BTD, RHOD, ZNF660, MED11, LINS1, PDXDC1, BRI3, SCN8A, MCOLN1, ZNF862, MTCP1,
ERP44, C6orf120, RPL41, SMDT1, SLC35A5, SMC6, TMEM125, ELF3, CA2, TADA1, PADI1, SARS2, ROBO1, PEX16, PKIG, PITPNB, DNAH6, WARS2, HIF1AN, CMSS1, MARVELD1, TBC1D31, TSPAN14, GLIPR1L2, FAM111A,
AGPAT1, JRKL, THAP8, UBL5, SOX15, MMP24OS, RECQL5, KIN, TANK, ZNF674, ZNF785, ALG2, RBM43, OXSR1, MAIP1, CHST15, ACYP1, NCOA2, VIM, KATNBL1, TSR1, CPSF6, ARMH3, CDK11A, MTFR2,
CTSC, FYN, GORAB, MANF, ASF1A, ELAPOR1, ETS1, RPP25L, SFXN4, ZZZ3, DPH7, GATAD2A, UTP20, SETD9, PER3, RASIP1, SH2D2A, SELENOK, PLXDC1, PAN3, PIDD1, GPC1, MXD1, CLK4, DDX55,
FBXW11, FAM9B, NGRN, ABCB9, ZNF569, DECR2, EMX2, AAGAB, PHLDA1, NR1D2, FBXL7, NKAP, METTL6, CDC42EP2, MRPL43, PGAM1, MEAF6, ACSF3, RSPH4A, MIS18BP1, PBX3, KRT14, GBP2, LRRC56, VIRMA,
VAMP4, CORO1C, RHEX, CEP78, DCXR, STOML1, VSNL1, PLIN2, ACOT13, NFE2, PEX12, RNASE4, KRT75, H2BC21, TRMT1, TMEM127, RAB22A, LTBR, CTF1, GINM1, DNAJA1, RPL7, AKT2, CDH24, C1orf122,
AP5B1, ADPRHL1, ZBTB7B, PLEK2, LARP6, PCID2, CCS, UFSP1, PAPLN, ARRDC4, XPC, MTNAP1, ZNF572, AFF4, H3C1, MRPL21, ATAD5, EGR1, HYCC2, GPRC5A, SLC25A30, SGPP1, PDZD9, TAF13, TNNT3,
ANKRD53, DDB2, SNX8, PUM3, DMAC2L, RFTN1, ZNF70, SLC4A1AP, DOHH, TUBA1A, GLG1, DENND1C, DUSP12, AAMP, RPAIN, RPS28, CFAP54, GLRX2, WASHC2C, TMEM45A, SLC11A2, LMX1B, LEO1, CCDC191, TLN2,
TAB2, CCDC9, DPH6, KIAA0319, CCDC184, NIPA1, GALNT6, MBTPS1, DLGAP5, HECW2, AURKA, DOLK, PMM2, RELT, CENPH, CDT1, PTPN1, HNRNPAB, APOLD1, TMEM260, TMA7, AZIN2, ARHGEF2, CALM2, EAPP,
UBE2N, SAMD13, RRP15, MAPKAPK5, CDCA5, RPL6, ABCB8, PRPSAP1, LCE1B, RASSF4, PDGFA, ANAPC4, PPP1CA, CHCHD3, MYOM2, FBXO46, SLC38A1, SPG7, SLC39A10, EFCAB13, FAM174C, NUBP1, PMM1, TCP11L1, ANXA8,
CYP27B1, MT-CO1, AKAP9, GABPB1, TBC1D2, GTF2E1, AIDA, ECI1, ZFC3H1, CCDC177, SCUBE2, EOLA2, C1orf216, MAK, CHCHD5, EGFR, SC5D, FBXW7, ASMTL, METTL1, TRIM32, MOCS2, CDK5RAP3, WNT5A, SEC24D,
MOCS3, NYNRIN, ZNF165, MIA2, ABCA3, CHP1, RHBDF2, DDX11, PGCKA1, RABL2B, CCDC88A, RALGPS1, ZNHIT6, TFAM, FBXO11, SPRED3, RBBP5, SLC11A1, CDS1, METTL15, RHBDL2, WDR82, ZNF800, URB1, DNAAF1,
EDN1, IL1B, RNF144B, DNAAF11, NEK8, TM9SF4, COPB2, TNFRSF1A, CC2D2B, H2BC14, SECISBP2, YIF1A, PTGES2, TTBK2, TEX10, PRSS51, CCDC126, SLC30A1, ZFYVE28, ZNF875, DNAJC11, MFAP5, NAA15, B2M, HBP1,
WBP2, SERPINB9, SGCZ, TOP3A, ZP3, MTCL1, SLX4IP, TIMM10, TMEM38A, VPS4B, CCDC57, WDR77, MYO18B, DDX27, DESI1, IKBKE, SLC29A2, PLA2G4B, ACAD11, ZNF586, GINS1, FGF1, CAMK1, DNASE1L3, GTPBP2,
MTIF3, HNRNPC, PSRC1, ATP6V1H, NDUFB9, PIH1D1, SLC4A11, RSF1, SDHAF2, PCSK6, ZBTB4, PEBP1, ZUP1, RPS13, LUC7L3, RMND5A, RBM22, ZNF799, ABCB5, PDCL3, GNA12, IL22RA1, POP5, ZFP14, RC3H2,
LENG1, CMC1, PHACTR4, ATG2A, LTV1, SLAMF7, ELOVL7, ARVCF, RNF34, GOLM2, RAB28, GUK1, RANBP6, NCKIPSD, ZSCAN10, TAF2, RORA, TMEM63C, CACFD1, KIAA1671, FBXO34, CCDC146, CCDC150, IL33R, EFEMP2,
DUSP23, ASH1L, RBM23, SPRYD7, CCDC24, HDAC2, ARHGAP26, EIF2S1, MBNL1, CIART, AGPAT5, MOB1A, IFITM3, DIS3L2, SHPRH, IGF2BP2, ZNF625-ZNF20, FIRRM, SMIM10L2B, RPS27, TBC1D9, CLU, ANKRD40, TMEM91, KCNJ5-AS1,
CMTR2, NTRK1, TMOD3, CDC14A, NCBP3, MRPS28, TMEM253, APLNR, MOV10, TWF1, TM2D3, MSANTD2, FRMD6, SEMA6A, TM7SF3, SIRT1, TSNAXIP1, OBI1, CD320, ZNF35, RNF5, HSDL2, UROD, TXLNB, JRK,
ID1, WASHC2A, GALNS, HUS1, ACADS, PIGN, RNF121, BRME1, ZNF200, RAD23A, RND1, NAGPA, MVB12B, A2ML1, PSMD3, RAD51C, HOXA13, INTS9, HRCT1, FOS, UTP15, ZNF30, GPAM, TAF1C, GOLIM4,
KCTD15, SRSF7, FAM167A, MTRR, TIPE3, C4orf36, SIRT7, PEMT, C15orf62, MCM5, CKLF, GPR21, NFKBIL1, NBPF12, ITGA7, HACD2, GFPT1, HOXC5, F12, RABGEF1, ZNF654, NEU3, RAE1, CRBN, CTR9,
TBC1D23, FAM111B, PRIMPOL, DUSP18, CEP131, KLC2, SNRPA, RNMT, UBXN2A, HPS5, TOR4A, CEBPG, DZANK1, HIVEP2, RAB26, GIPR, MLST8, LMAN1L, IL36RN, SLC25A16, FLRT3, MMAB, AIMP1, RPIA, OSBP,
JMJD1C, CARNMT1, ZCCHC17, WIPF1, ZNF622, CAPN14, CYCS, SCAF11, HSPB6, JARID2, SIRT4, PHACTR2, TPM1, DDX54, MAN1A2, ING4, TENT5C, ELOF1, EPS8L2, WNT7B, RFC4, FAM234A, PSG8, SNRNP25, MCU,
UBE2J1, RAB11A, B4GALT5, ALOXE3, ZC3H15, TRAPPC14, PDXK, AAMDC, FIS1, EPHB2, SF3A1, TOP3B, SPC24, PAG1, POLE2, SELENOF, TJP3, RNF166, GALNT18, MBD1, TRIR, CEP89, LMF2, MBTPS2, MED23,
MPZL3, CHN1, DGKE, NR1H3, UBE2W, SEC14L6, HEXIM1, EEF1D, GCC2, PDZD7, IGSF9, ZNF837, FUBP3, TBC1D25, IL18, ATF6, TAMM41, SAMD9, TTC38, ABHD14B, CYBC1, NOC4L, TATDN1, PFKM, DGAT2,
GRIN1, CLIP1, AIG1, KHDC4, FTSJ1, KLHL11, PSMG2, DENND3, AKAP6, LRATD1, RCAN1, SHKBP1, ZNF687, ZNF207, ASB15, PITX3, TRIM41, NUDT4, MAP3K6, TAX1BP1, TERF2, SNRNP35, TRAPPC6B, SLC16A13, NBEAL2,
TNFAIP2, MFN1, ALG9, TNNT2, LRPAP1, CFAP299, DIP2B, MED20, MAP3K7, ADAM11, MARK3, FGL1, KPNA7, MOB3A, PLS3, LAX1, TTR, TFDP1, GCAT, NFKB1, ZNF749, SYT7, DCTN6, CARMIL1, IFI27L2,
ANTXR2, ITGB1, EXOG, PRND, PKP3, VEPH1, TP73, BTN3A2, CYB561D1, DUSP14, RNF214, BLMH, HIGD1A, ZNF852, TLCD3B, TMEM65, HDLBP, CALCOCO1, CD72, SLC9A4, ABTB2, SLC12A4, LRP3, INO80, ST8SIA1,
MED7, LENG8, CAAP1, MVK, PKD2, ZNF543, LACTB2, HID1, SERPINH1, DNM1, GNAI1, PALS2, PRR13, CKAP2, ABHD6, SH2D5, DISP3, CORO1A, ZFTA, PDGFRA, SLK, ZDHHC12, ARMH4, ERAP2, IQSEC1,
SLA, SERPINB1, HJV, DBF4, SPAG9, DYNLL1, RAPGEF3, ZNFX1, CADM1, PRPF39, TMCO1, STARD13, PANK3, NELFA, NSMAF, GPSM2, ZNF497, MPZ, RSAD1, DCLRE1A, DUSP6, EXOC3L1, TRA2A, CD274, CYGB,
YIPF4, SNAP29, ZNF426, DTL, ZNF503, SULT2B1, ABCA4, UBE2L3, COX7A1, YIPF1, ODAD1, MBP, SRRT, SSNA1, PRELID3B, KIAA1586, RPAP3, MARK4, CENPC, TMEM59, MARVELD2, SNX2, FAM227B, COQ2, KBTBD4,
MORF4L1, FKBP14, CCND1, PRADC1, ARL1, METTL2B, DNAJB9, SURF1, VPS13B, SLC4A5, SLC39A8, BPHL, APC, GLB1L, RAN, PRLR, PAF1, TRMT11, PPIA, WNT7A, RGP1, XPOT, ZFAND2A, PIF1, NDOR1,
GULP1, IQSEC3, IPO11, CENPS, SPTLC1, SHISA5, HELQ, SACK1B, SDF4, KIF4A, KANSL1, ATP6V1B2, TIPRL, NDUFAF6, CFAP206, CEACAM19, TSGA10, DPY19L1, UQCC1, PPP2R3C, HSH2D, ZBTB11, OGDHL, SMAD7, DHRS12,
UPK3BL1, NDFIP1, TRIP13, PGP, C1orf210, FKBP3, SMC5, FAM199X, CBFB, NVL, ANAPC15, HDAC4, OSBPL8, BIVM, KDM1B, CCDC85C, PDK3, SPRED2, OSGEPL1, FARSB, EME1, SPECC1L, CDC42EP3, CTSE, GON7,
CNKSR3, ZNF532, ZNF212, RABL2A, STOML2, SLC26A2, GLRX5, NCKAP1, MT-ND4L, RPL37, MYOZ3, CLDN12, DERL2, CXCL8, PDIK1L, GCKR, DLG1, FAF2, HIF1A, PSPH, CARINH, ACAT1, DDX21, ZNF280D, RNH1,
ZNF678, RPL26, XYLT2, TTK, KPNA4, CRACDL, CD8A, ZKSCAN1, LRRIQ1, SCNM1, EFNB2, C18orf32, CCP110, APOL2, CCDC138, TUBB, C8orf44, RASSF7, PROSER3, PIGB, TMEM11, TSLIG3B, RABL3, NRF1, TRIM26,
C19orf25, DUS1L, SPRR5, SPRTN, DCTN4, TIGD1, CDKN3, KMT2A, MSANTD3, ZFP1, MAGOHB, SYP, PSMA7, TMEM209, IL5, BRF2, UBE3C, BRINP2, CEMIP2, ADARB1, CGRRF1, CCDC7, H4C1, DLGAP4, NEK2,
TMEM114, PRDX1, RAB11FIP3, APIP, UBN1, HSPA4, ZMYND19, LRRC49, PTPRF, OSBPL3, COL13A1, TRA2B, GOLGA4, SPTBN5, OPTN, PSMB8, NUP58, SDF2L1, CCDC107, RSU1, PLK1, C4orf54, TPBG, PIP5K1A, AMOTL1,
SYCP2, PNPLA3, PRR14, ZNF195, ZNF222, DDIAS, STAT6, FAM13A, ZNF367, CFLAR, SPATA24, SRP68, ACOD1, UNC50, TFE3, TMTC3, SHB, ZNF227, SPATA33, MBTD1, CAPN8, LRRC14, RBM38, C19orf12, PCDHA13,
PRMT3, PLEKHA7, CEP20, MGAT2, RGS4, GMPPB, TLE1, FBXO27, SUGT1, FN1, CBLC, FKBP7, GALE, RFC5, ZNF443, GRIA2, ATAT1, CENPQ, PAGR1, ATF3, PMPCA, HCN1, MGME1, MORF4L2, ACLY,
LGI4, MYO19, PGD, AGO2, BAHD1, FBXL15, DRG1, PPCDC, DCTN1, XAB2, PIGF, COA5, HTD2, LRTOMT, LLPH, TFEB, TRAPPC11, NT5DC4, RASA2, C18orf54, YJU2, GRHL2, MZT1, SYS1, DRC8,
GFOD2, ZNF628, SLC20A1, KRTAP2-4, PPM1L, ZKSCAN5, ATP6V1D, HSPA6, RAB34, BLVRA, ERLEC1, CCK, MEF2A, C1QTNF3-AMACR, GRSF1, SBNO1, OBSL1, ELL, CYB5R3, RNFT2, SLC26A8, TYW5, LTC4S, CBX5, LMNB2,
DYNC2I1, DDIT4, USE1, TNFAIP1, PKN2, YWHAZ, DCAF12, PLAA, FBRS, TAF6L, DNAH12, TMEM50B, GMIP, C1GALT1, EXOSC3, SCARF1, CPSF2, IFI44L, RBM12, GNG5, GHR, TYK2, ALS2CL, CPED1, ZNF557,
NPAS1, EXD3, UCHL3, OARD1, PRMT9, PHF12, C2orf15, TSN, DPH1, PLAUR, MNMIP1, ALOX12, DUSP5, MASTL, MARCHF6, TGFA, COL22A1, RAP2A, CDC27, UQCC4, H2AJ, POLR1A, KRT7, TNRC18, RNF145,
SPARC, ACOT11, ERGIC2, EPGN, TREM1, CHMP2B, POPDC2, DMWD, PLXNB2, PHRF1, HGH1, SERPINE1, PRXL2A, FERRY3, TSNAX-DISC1, SMIM26, NRBP1, HLTF, PNISR, ZSCAN20, POLD1, PRELID2, CPLX2, EMC3, GADD45GIP1,
CNIH1, AGPS, COQ7, PACRG, ZNF564, RAET1L, SLC35G1, MRPL4, TYW2, CTNNB1, ZNF473, RNPC3, ZC3H18, SMC4, CAPN12, CPEB2, GSTO2, DEF6, TMEM135, SNCG, SEC61B, MYH9, CCT5, SDSL, NCAM1,
PRR14L, LTA4H, ZBED8, LITAF, PPP2CB, LLGL1, ANKS6, RAD9B, GDAP1, PER1, LIMK2, ESCO2, YPEL5, NIPA2, RAB39B, SLC25A39, BDH1, POLR2A, KIF15, STAM, FRMD5, RAB3GAP2, DNASE1, NPHP3, SAP30BP,
BNIP2, NTHL1, SHC4, IER5, DXO, ZNF584, PPIG, ANKRD13A, SCLT1, BTRC, GCLC, SLC35E2A, CSNK1G1, DAOA, FLAD1, TOM1, HERC4, STEAP4, TSPAN13, ARRDC2, VAV2, SVOPL, MAP3K14, DDX39B, ZNF281,
SIN3A, BBOF1, VTI1B, STOM, NSL1, USP40, FAM86B1, AP2A2, LRRC8D, NEK6, COX16, RIN3, ASNSD1, ALDOC, INPP5J, BLOC1S5, GNAI3, MR1, CDCA7, ALG12, FUNDC1, PPP1R16A, DPAGT1, UTP18, MROH2A,
C1orf226, EEFSEC, TNXB, CENPA, ZNF677, NDUFAF3, ZNF500, BUB1, TIMM29, CNGA1, ORAI3, RUSC1, TFB1M, COQ4, ASS1, RPS15, C21orf58, FABP3, TMEM203, OCLN, HEBP2, ZNF250, CRYM, CSNK1G3, METTL9,
CSDE1, CLK1, NAV3, RIMKLA, IRF1, CENPP, ARHGEF18, RNF10, SLC30A6, NAT1, TMEM14A, CTSO, RCOR1, COPS8, DERPC, EXOC3L2, PDCD7, RNASEH2B, MNS1, NID2, FICD, HMGB1, GFI1B, CENPBD1P, SERINC4,
CPNE3, WFDC3, ANO4, EED, UBE3D, SMARCC2, ANKRD39, TULP2, BBOX1, OSBPL1A, BRPF1, RIPK4, GSR, CSRNP2, LIN52, VAMP8, ERMAP, YTHDC1, GCLM, PPDPF, SMAD5, ZNF587B, EPB41L4B, TP53I3, SLC36A4,
MISO1, FHOD3, KRT6C, PANK4, CCNT2, TBCE, ABCE1, TBC1D1, ATP6V1A, MCM3, PPP1R1B, IL36G, SFXN1, ARAP3, BRAP, CLDN7, SULF1, ARHGAP11A, TENT4B, WDR33, DENND2C, COXFA4L3, ALKBH4, FAM218A, PGM2L1,
RANBP1, ERMN, GET1, NOL12, KIF18B, ERN1, CCDC186, ZNF580, SLC4A4, SLC25A1, RPA3, PNRC1, ACMSD, GPHRA, RPS26, FBXL8, ZNF829, TMEM116, PWP1, MMUT, ABCF1, VPS35, TRAK2, SLC22A4, ARHGAP18,
CCDC157, SFT2D3, LRP6, FLNB, EIF3A, HUWE1, LETM2, STAR, CDK9, BBS9, RPS19, PTK2, ETFDH, ZNF608, SEMA4A, ZNF669, ZNF805, POLM, LEPR, SCML1, TTC17, GJB2, GNGT2, TRIM11, RNF20,
SLC35E3, INPP5B, ARMC12, CPT1C, TTC5, DNAAF10, PERP, CRLF3, TUFM, SLC9A5, LYPD5, NEK9, SPINT1, DUSP10, TMEM184A, PPARGC1B, NDC1, TMEM18, ARMC5, MAOA, GPR176, ZNF7, ZNF527, FBN2, RNASE7,
ACIN1, PPFIA1, AK9, PSIP1, FAM241A, MAN2A1, EPPIN, FAM217B, DYNLRB2, DNAAF3, PALD1, COX4I1, CTC1, BARHL1, GATM, IL17C, PDE12, ERC1, EEF2, CCDC81, TFB2M, NDUFAB1, ERCC6, NCOA3, TMEM150A,
SH3BGR, LY96, TTLL13, RTKN, RALBP1, ZNF180, TNIP2, SLC39A13, KMT2E, NABP2, ATPAF2, ASB1, CLDN16, CCER2, MDH2, ZNF433, PLXNA3, IMPG1, LRCH4, ZCCHC9, EMC10, RTCA, SEMA3F, ADPGK, CNPPD1,
BOD1, MCAT, ZNF395, GNA11, MLH1, RAD9A, ANKS3, ADGRB2, PANK2, PUS1, RNASE11, OCC1, FADS2, PTPRK, MORN3, ZBTB17, RBKS, SVBP, SGF29, COL8A1, PLCXD1, C20orf203, LRRC10B, ZNF286A, ZFP36,
GSPT2, DCAF7, NOP58, KCNJ6, ZNF48, HOXC10, EIF4G3, PPIH, DCAF5, INPP4B, BCLAF1, ACBD6, DIPK2A, FOXO1, ZBTB45, ZNF440, GDPD4, PANX1, LCE3E, SCYL1, SH3TC2, ZNF420, NRG1, TNFSF9, PAM16,
RREB1, NBR1, LSM11, PLA2G4C, JPH1, TTLL1, MYADM, ACSS2, NUP214, TRIM4, CNTD1, HERC5, D2HGDH, RPL27A, RPTOR, KTN1, AK6, RAPGEF5, PDRG1, MTPAP, PI4KB, FANCM, ELP3, CDIP1, OAS1,
FKBP1A, TFPT, GMEB2, MRPL35, ANKRD17, AKR1C3, RMDN1, DKC1, ADSL, ZBTB7C, CERT1, CARD10, MED13, COA1, NEK7, HSPA13, SIX5, CMBL, CBX4, UNC13B, MAML1, SLC66A3, RABGAP1L, PPFIA3, ZNF224
